Mycobacterium tuberculosis F11: curated Gene Ontology annotations
Source: UniProt-GOA
Evidence codes: ISS sequence or structural similarity

carbohydrate phosphorylation (biological process, GO:0046835)
- mak (Maltokinase): involved in, ISS

trehalose biosynthetic process (biological process, GO:0005992)
- mak: involved in, ISS
